Relations of Homo sapiens LEPR in curated interaction databases, through Pathway Commons

LEPR interacts with AGO4 (BioGRID) [PMID 33961781]; ANKLE2 (BioGRID) [PMID 33961781]; APOD (HPRD) [PMID 11344130]; AS3MT (BioGRID) [PMID 33961781]; ATP6V0D1 (IntAct/BioGRID) [PMID 28514442, 33961781]; BTNL8 (IntAct/BioGRID) [PMID 26186194, 28514442, 33961781]; CDCP1 (IntAct/BioGRID) [PMID 28514442, 33961781]; CLU (HPRD) [PMID 12824284]; CSNK2B (IntAct/BioGRID) [PMID 21900206]; DEFB107A (BioGRID) [PMID 33961781]; DEFB107B (BioGRID) [PMID 33961781]; DGKZ (HPRD) [PMID 11078732]; FBXO2 (BioGRID) [PMID 33961781]; FBXO6 (BioGRID) [PMID 22268729]; GHSR (IntAct) [PMID 28717967]; GRB2 (IntAct) [PMID 17474147]; HCRTR1 (IntAct) [PMID 28717967]; HNF4A (BIND) [PMID 14988562]; JAK2 (IntAct/HPRD) [PMID 8608603, 9092791, 11585385, 12657512, 12706299]; JAK3 (IntAct/BioGRID) [PMID 11585385]; LEP (IntAct/DIP/BioGRID/HPRD) [PMID 8608603, 9218470, 9786864, 12226096, 15051545, 15923664 and 2 more]; LEPROT (IntAct/DIP) [PMID 18042720]; NDN (BioGRID) [PMID 28973533]; PIN1 (IntAct/BioGRID/HPRD) [PMID 16169070]; PTPN11 (IntAct/BioGRID/HPRD) [PMID 9600917, 10449753, 11018044, 11342028].
LEPR interacts with PTPRC (IntAct) [PMID 19167335]; PTPRJ (IntAct) [PMID 19167335]; RNF41 (BioGRID) [PMID 21378310]; SCGB1D1 (IntAct/BioGRID) [PMID 28514442, 33961781]; SERPINI2 (BioGRID) [PMID 33961781]; SLURP1 (BioGRID) [PMID 33961781]; SNX1 (BioGRID/HPRD) [PMID 9819414]; SNX2 (BioGRID/HPRD) [PMID 9819414]; SNX4 (BioGRID/HPRD) [PMID 9819414]; SNX6 (BioGRID/HPRD) [PMID 11279102]; SOCS3 (BioGRID/HPRD) [PMID 11018044, 21239736]; STAT3 (HPRD) [PMID 8608603, 10449753, 11445068]; TAFA2 (BioGRID) [PMID 33961781]; TAFA4 (IntAct/BioGRID) [PMID 28514442, 33961781]; UBC (IntAct) [PMID 16482222]; USP7 (BioGRID) [PMID 36243803]; USP8 (BioGRID) [PMID 31199479]; XRN1 (BioGRID) [PMID 15231747].
LEPR is in a complex with SNX1 (CORUM) [PMID 9819414]; SNX2 (CORUM) [PMID 9819414]; SNX4 (CORUM) [PMID 9819414].